microRNA set: ubiquitin ligase inhibitor activity (GO:1990948)
Species: Mus musculus
Database: miEAA, GO Annotations indirect mature

microRNAs (5):
mmu-miR-615-5p, mmu-miR-3087-3p, mmu-miR-484, mmu-miR-5123, mmu-miR-3470b
